tRNA-2-methylthio-N(6)-dimethylallyladenosine(37) synthase activity
Xenopus tropicalis, Gene Ontology annotations

Catalysis of the reaction: N(6)-dimethylallyladenosine(37) in tRNA + [sulfur carrier]-SH + AH2 + 2 S-adenosyl-L-methionine = 2-methylsulfanyl-N(6)-dimethylallyladenosine(37) in tRNA + [sulfur carrier]-H + 5'-deoxyadenosine + L-methionine + A + S-adenosyl-L-homocysteine + 2 H+.

Identifier: GO:0035597
Synonyms: i6A methylthiotransferase activity; N6-isopentenyladenosine methylthiotransferase activity; tRNA-2-methylthio-N(6)-dimethylallyladenosine synthase activity
Parent terms: is a methylthiotransferase activity; is a catalytic activity, acting on a tRNA
Aspect: molecular function
Evidence codes: IBA biological aspect of ancestor; IEA electronic annotation

Genes annotated directly (1):
- cdk5rap1 (CDK5 regulatory subunit associated protein 1): enables, IEA; IBA
